# GO0060763 mammary duct terminal end bud growth

Organism: Homo sapiens
Source: miEAA, miRWalk GO mature

microRNAs (11):
hsa-let-7c-5p, hsa-miR-130a-3p, hsa-miR-130b-3p, hsa-miR-148b-3p, hsa-miR-16-5p, hsa-miR-30a-5p, hsa-miR-30b-5p, hsa-miR-30c-5p, hsa-miR-330-3p, hsa-miR-335-5p, hsa-miR-505-3p
